GO term: cytoskeletal adaptor activity
Species: Candidozyma auris
Database: Gene Ontology annotations
Description: The binding activity of a protein that brings together a cytoskeletal protein (either a microtubule or actin filament, spindle pole body, or protein directly bound to them) and one or more other molecules, permitting them to function in a coordinated way.
Identifier: GO:0008093
Parent terms: is a protein-macromolecule adaptor activity
Child terms with annotated genes: cytoskeletal protein-membrane anchor activity (2)
Aspect: molecular function
Evidence codes: IEA electronic annotation

Genes annotated directly (1):
- B9J08_003387: enables, IEA

Further genes annotated to more specific terms (2):
B9J08_002838, B9J08_000184
